# CINK4

Organism: Homo sapiens
Source: Probes & Drugs

Targets (9):
- CCNB1 (cyclin B1): cellular pActivity 5.04
- CCND1 (cyclin D1): cellular pActivity 5.82
- CCNE1 (cyclin E1): cellular pActivity 5.28
- CDK1 (cyclin dependent kinase 1): cellular pActivity 5.04
- CDK2 (cyclin dependent kinase 2): cellular pActivity 5.28
- CDK4 (cyclin dependent kinase 4): cellular pActivity 5.82
- CDK5 (cyclin dependent kinase 5): cellular pActivity 4.6
- CDK5R1 (cyclin dependent kinase 5 regulatory subunit 1): cellular pActivity 4.6
- CDK6 (cyclin dependent kinase 6): cellular pActivity 5.25
